Organism: Danio rerio
Source: Gene Ontology annotations
Aspect: biological process
Further genes annotated only to more specific terms: 1114
Evidence codes: IBA biological aspect of ancestor; IDA direct assay; IEA electronic annotation; IEP expression pattern; IGI genetic interaction; IMP mutant phenotype; ISS sequence or structural similarity

Genes annotated directly (30):
- unc119b (unc-119 lipid binding chaperone B): acts upstream of or within, IMP PMID:15593328 | involved in, IEA
- kifbp (kinesin family binding protein): acts upstream of or within, IGI with ZFIN:ZDB-MRPHLNO-100914-1, ZFIN:ZDB-MRPHLNO-100914-2, ZFIN:ZDB-MRPHLNO-100914-3 PMID:20621975
- stmn2a (stathmin 2a): acts upstream of or within, IGI with ZFIN:ZDB-MRPHLNO-100914-1, ZFIN:ZDB-MRPHLNO-100914-2, ZFIN:ZDB-MRPHLNO-100914-3 PMID:20621975
- smo (smoothened, frizzled class receptor): acts upstream of or within, IMP PMID:13129844
- shha (sonic hedgehog signaling molecule a): acts upstream of or within, IMP PMID:13129844
- lepa (leptin a): acts upstream of or within, IMP PMID:22841760
- neurog1 (neurogenin 1): acts upstream of or within, IEP PMID:12620984; IGI with ascl1a PMID:12702659; IMP PMID:12702659; IMP PMID:12890499; 1 more
- zc4h2 (zinc finger, C4H2 domain containing): involved in, IMP PMID:23623388; IBA
- adarb1a (adenosine deaminase RNA specific B1a): acts upstream of or within, IMP PMID:24818983
- intu (inturned planar cell polarity protein): involved in, ISS; IBA
- neurod4 (neuronal differentiation 4): acts upstream of or within, IGI with neurog1 PMID:12890499 | involved in, IEA
- fgf17 (fibroblast growth factor 17): involved in, IMP PMID:15196956
- fezf2 (FEZ family zinc finger 2): acts upstream of or within, IMP PMID:15219677
- ascl1a (achaete-scute family bHLH transcription factor 1a): acts upstream of or within, IGI with neurog1 PMID:12702659; IMP PMID:12702659
- pax2a (paired box 2a): involved in, IMP PMID:9671579; IBA
- alk (ALK receptor tyrosine kinase): acts upstream of or within, ISS PMID:14961282
- si:dkey-22o12.2 (si:dkey-22o12.2): acts upstream of or within, IGI with ZFIN:ZDB-GENO-200818-1 PMID:31623237 | involved in, IMP PMID:31623237; IBA
- lepr (leptin receptor): acts upstream of or within, IMP PMID:22841760
- kdm1a (lysine demethylase 1a): acts upstream of or within, IMP PMID:25337119
- irx1a (iroquois homeobox 1a): acts upstream of or within, IDA PMID:15242793
- zgc:162707 (zgc:162707): acts upstream of or within, IGI with ZFIN:ZDB-GENO-200818-1 PMID:31623237 | involved in, IMP PMID:31623237; IBA
- pcgf5a (polycomb group ring finger 5a): acts upstream of or within, IMP PMID:38533065 | involved in, IEA
- plppr1 (phospholipid phosphatase related 1): involved in, ISS
- gria2a (glutamate ionotropic receptor AMPA type subunit 2a): acts upstream of or within, IMP PMID:24818983
- vwc2l (von Willebrand factor C domain containing 2 like): acts upstream of or within, IMP PMID:19852960
- atg5 (ATG5 autophagy related 5 homolog (S. cerevisiae)): acts upstream of or within, IMP PMID:22082871
- pank2 (pantothenate kinase 2): acts upstream of or within, IMP PMID:26476142
- runx1 (RUNX family transcription factor 1): acts upstream of or within, IMP PMID:11934867
- l1camb (L1 cell adhesion molecule, paralog b): acts upstream of or within, IMP PMID:30842511
- neo1a (neogenin 1a): acts upstream of or within, IMP PMID:15081375

Genes annotated directly: involved in, IBA (60):
actl6a, acvr1ba, acvr1bb, acvr1c, apc, apc2, arhgap4b, cln8, cntnap1, cntnap3, cntnap5a, cntnap5b, cntnap5l, cspg4ba, dlg1a, dlg1b, dlg2, dlg4b, fn1a, gfra2a, gfra2b, gfra4b, gfral, igf2bp1, igf2bp2a,
igf2bp2b, igf2bp3, kctd12b, ldb1a, ldb2a, lrp5, mertka, mst1ra, nav3, nr2f1a, nr2f1b, nr2f5, nr2f6b, nrxn1a, nrxn1b, nrxn3a, nrxn3b, pax3b, pax7a, ptprfb, rxraa, rxrab, rxrba, rxrbb, rxrga,
rxrgb, si:ch73-40a2.1, srgap1a, srgap2, srgap3, tfap2a, tgfbr2l, tyro3, usp20, usp33

Genes annotated directly: involved in, IEA (156):
kcnj19b, mycbp2, rax, kcnj12a, camta1a, numbl, camta2, trim45, en1a, nrn1la, nfatc2a, kcnj2b, relb, kcnj1a.1, map1sa, flna, arel1, kcnj14, il1rapl1b, tgm1l2, neurod6a, pkhd1l1.2, nrn1lb, a2m3f, arrdc1b,
pafah1b1b, rela, ugt8, nfatc3a, c3b.1, tgm1l6, kcnj5, gdnfa, kcnj4, ebf1b, kcnj16a, nfatc3b, nrg1, il1rapl1a, kcnj3a, map1ab, c4, pkhd1l1.1, dscama, dlx3b, a2m3b, si:dkey-105h11.2, nxpe3l, suox, rbpjl,
arrb2a, trim3a, pcgf5b, dlx2a, kcnj6, vldlr, mgmt, dscamb, map1sb, tgm1l5, nlgn3b, arrdc1a, nfat5b, map1aa, gbe1b, tgm1l1, rbfox2, si:dkey-172m14.1, otog, dscaml1, kcnj1a.4, arr3a, a2m3a, si:ch211-157j23.2, tgm1,
rx2, celsr1a, flncb, nrg2a, nrtn, trim2b, f13a1a.1, dlx2b, ebf1a, cd9a, nrg3a, poglut2, nxpe3, kcnj9, a2m2c, si:ch211-162k9.5, kcnj20, si:ch211-130m23.2, ndp, gbe1a, nfatc4, flnba, kcnj15, kcnj1a.6, f13a1a.2,
tgm8, efnb3a, a2m2a, a2m2f, rnf2, a2m2d, tbc1d23, ebf3a, nrn1a, kcnj3b, a2m1, tgm5l, unc119a1, kcnj19a, neurod1, nfatc2b, flnbb, neurod2, nfkb1, il1rapl2, nrg2b, nrg3b, a2m2b, a2m3h, kcnj12b,
kcnj10a, prop1, kcnj1a.2, a2m2h, txnipb, si:ch211-212c13.8, agrn, tgm2l, mmp25a, prkab1b, dlx5a, pafah1b1a, cpamd8, c3b.2, rx1, flnca, tgm1l3, si:ch211-157j23.5, trim71, snrnp200, npc2.1, camta1b, slit2, kcnj1a.3, arr3b,
trim3b, ebf2, mxra5a, pcgf1, kcnj10b, ift122

Genes annotated directly: involved in, IEA; IBA (4):
- rbfox1l (RNA binding fox-1 homolog 1, like)
- rbfox1 (RNA binding fox-1 homolog 1)
- rbfox3b (RNA binding fox-1 homolog 3b)
- rbfox3a (RNA binding fox-1 homolog 3a)

GO term: nervous system development
The process whose specific outcome is the progression of nervous tissue over time, from its formation to its mature state.
Identifier: GO:0007399
Parent terms: is a system development; is a animal gross anatomical part developmental process
Child terms with annotated genes: ensheathment of neurons (33); synapse assembly (47); central nervous system development (540); peripheral nervous system development (45); notochord formation (3); prechordal plate formation (5); nerve development (49); neural tube development (86); neurogenesis (786); determination of left/right asymmetry in nervous system (5); autonomic nervous system development (52); branching morphogenesis of a nerve (3); synapse maturation (4); ganglion development (7)
